SKM-1
Homo sapiens, Harmonizome dataset Klijn et al., Nat. Biotechnol., 2015 Cell Line Gene Expression Profiles

Set type: cell line
Association: gene-cell line associations by differential expression of gene across cell lines
Measurement: gene expression by RNA-seq

High expression (1418):
GGCX, GHRL, HSD17B11, ZNF33B, PPIL3, ACCS, SBF2, EIF3D, ABHD14B, GALR2, SETD2, MAT2A, B3GALNT2, TBC1D5, C19orf38, ZBTB34, LYST, RPS6KA1, CSF1R, FSAF1, EIF3L, ANGEL2, SYTL1, BOD1L1, MAPKAPK3,
ZXDC, LRRC8D, PPIP5K2, RPL15, C2orf68, NOP14, VAMP8, NAGA, AGO4, CDT1, LOC100289495, PXK, EIF2D, SPMIP4, PUM2, PPP2R2D, FRAT1, FANCE, EIF3H, ADCY7, PRPF38A, CHTF8, SLC41A3, TP53BP2, PRKCD,
RNASEL, TOP1MT, PIGC, QARS, PLB1, SLC2A9, RFT1, SERPINB8, TRAPPC11, TNFAIP8L2-SCNM1, IL6R, ABCB7, RASSF4, OPRL1, ANO7, ICAM3, MRTFA, ZCWPW1, TADA2B, CD302, POLR2M, GANC, POLR1D, PARL, TRIM27,
LSM11, MTR, PLCH1, ATF4, TBC1D14, KCTD18, CARD9, RBL2, PYCR2, MED18, MKNK1, POLR3GL, RHOG, EPRS1, LOC100129931, TSNAX-DISC1, MYO1F, MBLAC2, IMPDH2, RSL1D1, SPG11, RNF2, RASGRP4, DEMA1, CACNB4,
IMPACT, TOR1A, RNF130, IMMT, SNAI3, NSL1, RGS19, SKI, LAT2, FAM111A, BAIAP2-DT, RHOU, METAP1D, RPUSD4, DLX4, OMA1, APOBR, CPSF3, NLRC4, MFSD1, TMEM128, SCNM1, LRRFIP1, CNTRL, RPL32,
NUDT13, ARRB2, NOA1, USP39, ITGAM, SLC22A20P, SLC39A3, NAALAD2, TMEM216, LPCAT2, DELE1, MAPKAPK2, MAPK14, CEP57, CEBPA, NCOA4, MANBA, C1orf162, HHEX, AK2, METTL21A, IL17RA, PILRA, MRFAP1L1, CHTOP,
TSEN15, LY75-CD302, DHODH, CFD, APH1B, MAN2B1, DIAPH2, CFAP119, PLPPR3, KHDRBS3, CBL, NLRC3, STIMATE, ZFP36L2, DENND3, CFAP97, TASOR, WDSUB1, LRRC8C, CD101, RBM34, KLHL12, LYRM7, SNHG7, PGM2,
ABRAXAS1, IRF2BP2, RACK1, GRPEL1, GID4, INKA1, GMFG, TSNARE1, SCOC-AS1, DGAT2, UBE2F, CFAP58, LTC4S, FCER1G, CSNK2A2, TSNAX, FRAT2, CLINT1, PTPN18, TRMT1L, TCEANC2, ALPK1, RPL37A, MPL, SETDB1,
NOB1, COQ8A, KRCC1, PBX2, PPP1R15B, GNA15, PTPN7, PLD1, TBCE, ANKRD27, POC1A, GIN1, RPL34, SNRK, GAK, N4BP2L1, RGS14, RAB3GAP2, FMO4, ATG16L2, CAT, PIGV, CLNS1A, CCDC22, RCOR3,
SLC43A1, ARHGEF6, RFX5, ADSS2, RPL31, PIKFYVE, DEF6, KCNAB2, SDCCAG8, LINC00921, MKNK1-AS1, CEP350, NPL, ADSL, CTDP1, COP1, ARMH1, DISC1, CYRIB, RPS6, MTHFD1L, LOC93622, FUCA1, CENPBD1P, MAN1C1,
NIFK, WDR82, DCPS, HEATR1, SNHG29, CHD1L, PSTPIP1, HYAL3, TYW3, RPL29, RMND1, BLMH, LIAS, PPP4R3B, TMEM150A, ITGB2, MATK, GRK3, WDR48, MTIF2, FES, VWA8, N4BP2L2, UBIAD1, SRP72,
BTNL9, GHDC, CORO1A, FAM78A, EIF2S3, GRK2, SNHG28, SLC11A1, NUP133, PALD1, TBC1D1, DUSP19, HESX1, SREK1IP1, STAR, ZNF277, FPGT, RASSF2, LACC1, HCP5, HLA-B, LARS1, KIAA0930, ABCB10, ZBED4,
CLTCL1, AGGF1, SLC38A9, MTM1, TBC1D10C, SYNGR1, AUNIP, RUNX1, NHLRC3, RAB37, TEX264, S100PBP, ELMOD3, TCAIM, CGGBP1, EMILIN2, DGKZ, DEDD, MRPS27, LRPAP1, RNF166, NIFK-AS1, TADA2A, COG2, RPL14,
ZBTB44, UTP23, WAS, RASSF5, METTL18, FCHO1, ZNF200, MEF2D, CCDC88B, HERC3, KDM3B, FAAH, WAPL, EIF4A2, MTMR14, ASPNAT, RPL10A, RPL11, FAM204A, PTK2B, TENT2, RAB28, DARS1, CTBP1, DUSP12,
PAK1, DSCC1, DNAJC5, RBM15, EIF3E, ICE2, DOK3, BAP1, LOC100653137, ZNF518A, GRB10, OIP5-AS1, DCP2, C8orf44-SGK3, PDZD7, NUFIP2, SCCPDH, HPS1, RALGAPA2, GFI1, SGK3, RCCD1, PLCB2, NUDT18, TATDN3,
GPSM3, FPGT-TNNI3K, RPS3, FAM53A, CEBPG, ADPGK, HEMK1, CYB5R5, MYB, EIF3M, PCYOX1L, CDH23, RPS10P7, BTF3L4, CCNI, CDC42SE1, UFC1, PABPC1, DDX50, TRIM13, NFE2, CASP2, ITGAX, MOSPD3, DYM,
UBE2E1, CORO7, LRP3, MBTD1, AGTRAP, INAFM2, CTBP1-DT, MAP4K2, PSD4, RPS13, PM20D2, AFG1L, LYSMD2, SLX4, RCBTB2, TADA3, VPS28, WDR11, MED30, POGLUT1, GAREM2, COL9A2, ZNF252P, ARV1, BCL2,
NLRC5, GRK6, NKAPD1, CDCA7L, USP24, CNPY3, GNPAT, UBE2D3, THBS4, TNFAIP8, ZDHHC2, KAT8, TMEM175, ZHX1, SACM1L, PACC1, RPL23, EEF1G, FAM184B, LOC400590, ATF6B, HLA-F, VPS36, GHRLOS, SLBP,
ZCCHC9, RECK, TET3, DET1, SH3BP2, BTF3, ORAI3, IL12RB2, PHF3, FMNL1, CEP63, EIF2A, RBM43, DOC2A, RMND5A, MAP3K21, BRCA2, DCAF12, MSL2, SH3TC1, GPBP1L1, ACTR2, NOP14-AS1, RHBDD1, DAP3,
CD4, GLIPR2, CDK18, HAUS3, CORO7-PAM16, POLR3C, KLHL8, TGOLN2, CNOT8, TNFRSF10C, DGKQ, GTF3C3, SLC24A1, DRAM2, APOL4, RNFT1, ARHGEF2, ZC3HAV1, RP2, LOC100507316, KIF15, PPP1R27, FLOT2, HLA-J, POLR1HASP,
MRPS14, BNIP2, LYL1, TXNDC12, SIN3A, STK4, HVCN1, RPL4, ZC3H11A, RCBTB1, LINC00339, SEC63, RPL22, ABCA2, SLC39A11, PIK3CD, RPL27, OSCAR, FAM217B, GNRHR2, FAM86EP, LOC100131564, TXNIP, STAT5A, ZNF117,
ASPHD2, CCDC125, STAMBP, APEH, MLYCD, ZBTB48, ARID3A, DCAF8, THG1L, SYF2, CAPG, YARS1, LOC100506679, PCBP1-AS1, NMI, ARRB1, LRRCC1, SIRPB2, PCDH12, PTDSS1, MTBP, RPL35A, NEK3, EEF2, LINC00997,
DCTD, RPL5, EMID1, RBFA, IKBKE, PYCARD, LINC00467, RFLNB, CEBPZOS, LOC100507395, LOC100653247, FKBP5, RGS10, RNASEH2B, TESMIN, TFAP2E, ARPC2, RAB8A, RPIA, SRPK1, BATF3, NLRX1, TTC17, UBXN2B, RHPN1-AS1,
MR1, SATB1, LOC100508408, ITM2C, LINC01140, INSR, ACBD6, NUDT16, EIF3J, CARS1, ENTPD1, FHIT, FAM228B, TMCC1-DT, HELQ, KCNE2, ELF1, SNORD49B, TIGD2, RNF44, ACRBP, DOCK11, NICN1, PARP8, LOC100506548,
HLA-C, PHF7, LTAP1, UBE2F-SCLY, ZNF22, EIF3G, TBX21, SMARCAL1, DPH5, REPS1, SIKE1, SH3BP5L, LINC00471, PIGK, KDM5B, NUP50, ATP6V1E2, MSH5-SAPCD1, LBR, SEC31B, FAM89A, METTL25B, RPS14, TUBGCP3, RFXAP,
GAB3, DERL3, DCST1, CCT6B, VPS11, STING1, C10orf95-AS1, TPT1, RPS23, LCP1, ARFGAP2, ZNF621, MSH5, RPL38, KIF2A, NFATC1, KYAT3, ITGA2B, OSBPL5, MND1, ZC3H15, COX18, TPP2, CUTALP, PAN3,
ANKRD31, CYBC1, HDAC5, ADNP2, YY1AP1, TRAF3IP3, STK26, DTL, TNFRSF1B, RPS18, CNOT10, THAP11, SNHG4, SEC24B-AS1, PHF20L1, RPL7A, DDX21, IL10RB, SEMA3G, CFP, TMEM170B, RCC2, PLAG1, TTLL1, DPH6,
B3GALT6, TRPM2, SNHG8, UTP25, ANKRD13D, RBMX2, ARSB, CLYBL, GATAD2B, C3orf18, TOP2B, NPRL2, MRPL45, SAMHD1, FLJ41757, SNAP23, IREB2, BTBD8, HMGN5, STK10, IGF2BP2, TEX19, MKRN2, MYO1G, SLC43A3,
RBPJ, SEPTIN5, ATP2B4, LINC00926, TATDN1, FHL3, ZNF391, RELL2, KIF21B, LDLRAD4, ARID5A, GOLPH3L, METAP1, RAB31, THEMIS2, RILPL2, ZNF407-AS1, NSUN4, SNX17, CISH, RAB29, FAM193A, ARHGEF3, LOC148413, BRD3,
PAIP2, C1orf56, COLGALT2, STAC3, EXOC4, LOC100130027, GYG1, LINC00910, PLAGL2, SFR1, STK11IP, ZCCHC10, GON4L, C4orf33, PRIMPOL, RPL8, CATSPERE, PDCD2, C9orf78, C1orf74, QTGAL, PIK3AP1, SHQ1, FANCF, ACVR2B,
RPS8, MPST, REST, RPS12, ZC3H8, PTAFR, MED28, RPS25, RAB3IL1, DOK1, CSTF2T, MAPDA, RNF6, MIR1182, MIA3, LOC729088, ARHGAP9, TBKBP1, TAF1D, MGC16275, TAF12, GCA, NCF2, IGBP1, LRPPRC,
MCTS2, GAS5, TRIM21, RAB4A, DENND1B, TTC39C, COLQ, DDX42, USP20, TERF2, PSMB8-AS1, RPS24, EFR3A, C1orf21, ZNF561, KIF14, GMIP, SLC29A1, BCORL1, GATM, DUSP22, RXRA, LRRC27, OARD1, SETDB2,
RC3H1, ARHGAP17, EIF4EBP2, PGS1, CCSAP, TRIM65, NUDT2, ELF2, ZNF385C, IGFLR1, ZCCHC7, DCLRE1A, INPP5B, TMEM80, HEMK2, SEPT5-GP1BB, PCP2, GLYR1, TCF25, HOMER1, SNX10, ITGAL, RBBP5, RNF125, RAPGEF1,
SLC7A2, ARPC5, KCNQ1, BLOC1S5, MDM4, COX10, RAG2, TAF5L, TIPE1, SH3KBP1, METTL13, MAP2K5, DDX17, TUBE1, CYP2R1, RPS15A, BCKDHB, SNX32, TRIM66, MYC, CARF, AARS1, NUP54, CMTM3, PCM1,
CBR4, PTGS1, RFC1, EIF3K, PIGP, RPUSD3, DDX59, RGL4, PJVK, PAX6, BACH1, USP21, NIBAN1, PYCARD-AS1, RPL27A, SLC30A3, CARD8, ANKHD1-EIF4EBP3, PDCD6IP, ZNF512, THRAP3, TBX1, TXNRD3, SEC11A, UBE2E2,
HLA-E, HADHA, CRNDE, WDTC1, QRSL1, NOTCH1, BLOC1S4, NPM1, GRAMD4, DESI1, TRIQK, ESD, LPGAT1, SNHG20, NVL, SLC12A9, NCR3LG1, FLRT1, POLDIP3, TARBP1, ATG4C, FLJ44635, VAMP4, PLCG2, FAM86B3P,
PTP4A2, LYPLAL1, PPP1R9B, ADGRA2, STX18, RNF146, EFCAB13, RMP64, COPS2, LAMB2P1, GRB2, FAM131B, IFTAP, RPL3, EIF4EBP3, ZNF107, SNHG32, NR2C2, PDCD11, ASS1, MEIOC, SH3BGRL, SIGLEC10, TMOD2, ZNF517,
MCPH1, UBLCP1, NCOR1, BRCA1, FYRD1, EIF3F, AGA, LYAR, DGAT1, MRM2, KIZ, ANKLE1, DUSP7, SMAP1, CWC22, TMEM185B, ACKR2, CRBN, ZFAND1, RSL24D1, CSK, LIN9, SAMD13, RNF169, CAPN11,
PREX1, DIAPH1, CREB1, MTAP, ZNF516, NOTUM, MLX, ABTB1, STK16, AKAP7, ZHX1-C8orf76, ADAM11, LOC646762, LAPTM5, ERI2, TMEM131L, SMIM20, USP10, LOC100287015, ACAP1, CTBP1-AS, CPSF1, CAMLG, ATXN7L1, DMXL2,
SCMH1, KIRREL2, EIF4E3, EEF1A1, APLF, LOC100129034, LOC100507670, OLA1, TRAF3IP2-AS1, FAM114A2, KBTBD8, RPP25L, PMPCB, ULBP1, TMC8, LOC100507501, ZNF496, KANK3, NBAS, NXT2, CEP120, SOWAHD, RPS6KA3, PIGB, WARS2,
ZNF69, ARID1B, GART, OFD1, ADAMTSL4, PLPP6, EXOSC5, HTR2B, SCML2, RNF170, POPDC2, SUZ12P1, FOXD2-AS1, COMMD8, TLR9, NEMP2, NIT1, SLC75A1, RPS20, POLL, HCLS1, ZMYM4, MCM6, BST1, OTULINL,
RAG1, MEAF6, GAS5-AS1, UBA52, KCNRG, RASA3, HERC5, PTPN6, COA5, LOC100506844, IGF2BP1, AFTPH, GPATCH4, FAM135A, GPBP1, FOXO4, RNF181, DOCK3, ZNF16, HCST, TPK1, APPL1, VLDLR, MIER1, HSH2D,
ANKRD33B, SH3BP5, ZNF619, ATP6V1B2, ZNF451, PPCS, TENT5C, TMEM167B, BID, PTPN2, HMGN4, GPR160, GDF9, VHL, NAA80, EPCIP-AS1, PARP4, FUT4, RRP12, GSTK1, MDC1, GMPS, TRAPPC2, LOC90784, SLC12A6,
CERS2, ARAP1, HLA-A, GSTCD, IWS1, DPH3, HMG20A, WDR88, MAN1B1-DT, CEP152, TMEM94, MLH1, PDS5B, NRBF2, RPLP2, AGPAT5, NFATC2, HIRIP3, SCPEP1, LOC283038, COMMD6, CCDC66, ERV3-1, RNF220, SMAD2,
ARHGEF39, MATR3, RUNDC3B, NT5DC1, C8orf76, AGTPBP1, AK9, CIRSR, CMTM6, DHX15, TMEM121B, TNFRSF13C, MAZ, HADH, ARHGAP45, MFAP4, SNHG6, PRRC2C, CLDN15, TRAM2-AS1, SLC4A5, CHRAC1, RBM8A, PTPRE, LOC100130691,
SNHG5, CEPT1, ENKD1, SNRNP40, PPP1R10, PPP2R5A, KPNA3, EEF1B2, LOC100505666, MYCBP2, RAD50, ZBTB33, TOB2P1, ACTMAP, PDE6B, FANCD2, RRP8, MCMDC2, SLIT1, ANKHD1, SLC25A20, ATAD2, PLCL2, CD37, UBXN1,
LINC00482, CSTF3, C1orf216, GNB4, ACAP2, RTN3, ARHGDIB, MMS22L, STX18-AS1, PRSS36, WDR1, IQCH-AS1, CASP8AP2, PEX12, C5, UTP14A, ADAM32, RNF4, MORC3, PLPBP, C16orf86, TAB1, RPL36, CDV3, FBXO6,
RPA2, ATG7, ARNT, STAT5B, KIAA1328, LIMD2, ZBTB7B, CAPZA1, ERLIN1, MED7, BICRAL, IKBKE-AS1, MTHFD2, RPS4X, RAD51L3-RFFL, UBL7-DT, BLTP2, SCLT1, PCLAF, SERHL2, ZFAS1, CDK9, DIS3L, CFAP126, ITGB3BP,
KCNJ5-AS1, SMARCA2, PSEN2, SAMM50, LARP1, MAST3, MTREX, CDCA7, RARA, ITPR1, PUS3, NIPAL2, BRK1, LDB1, SATB2, MSL1, IFNGR1, SLC37A4, TPP1, OAZ1, CCDC73, ATPAF2, PKD1L3, RIOK1, TRANK1,
ZKSCAN4, TNFSF13B, PNRC1, ZBTB14, MAN2B2, CCDC14, INTS6-AS1, MKRN1, ETV3L, SLC9B2, TBC1D31, INTS6L, ACTR8, MON1B, SHKBP1, PLEKHM3, MGRN1, BTN3A3, PRCC, MCTP1, PGBD4, ABCC6, MPPE1, HSF2BP, SLC35E2A,
XPO7, DERL1, COX7A2L, DUT, PDLIM2, CDC40, ETV6, EDEM1, ORC1, CCND3, MMP25, ENSA, FLJ37035, EIF3A, DAZAP1, TEX30, MIR600HG, PCSK6, MACO1, SNX27, AIG1, TYK2, RBM22, SNHG1, GCC1,
UTP6, ADM2, HLA-F-AS1, ZNF687, SRBD1, MRPL1, ARRDC2, SMIM19, CHCHD7, TARS2, STRBP, ATIC, SMNDC1, NGLY1, DIPK1B, LRRC37A2, ELL, STOX1, HNRNPU, RRAGD, PYGO2, SGF29, NUDT7, ADA, DHRS12,
ZSCAN29, AMY2B, GNAI2, LOC653712, TMEM266, TMEM69, MFNG, PTEN, FOXN2, DENND11, ARHGAP30, MTURN, PSTPIP2, RPL19, ARL8B, MACROH2A1, CEP44, HLA-H, PIAS1, B3GAT2, INO80D, ARL14EP, TRMT10A, SMYD2, ZC3H6,
CCDC192, AP3M1, UBE2Q1, ZMYND12, NSMCE1, CPNE2, WIPF1, IL16, ATM, ARHGEF11, WWOX, PLAC8, NDST2, CD83, MLLT6, C22orf46P, RAVER2, INCA1, SRSF8, PURA, ATP6AP1L, EPB41L4A-AS1, ZYX, FRMD4B, SNRPE,
FCHSD2, SPATA24, RBMX, EIF3J-DT, FNTA, SNN, RFFL, THOC7, PABPC3, SMPDL3B, IRF5, PRELID2, TRIM25, OCIAD1, DENND1C, AZI2, SMARCC1, FAH, LOC257396, WDR5B, FAM86C2P, RALBP1, TMEM232, SCAF8, POLI,
PTGR3, LDLRAP1, UBE4B, COX15, TMEM209, PUDP, APLN, FAAHP1, KIAA1586, LOC100507419, MTF2, NUP160, TRIM4, SH2D2A, CD47, CNOT6L, TOMM20, USP2, STK17B, TTF2, PRPF40A, RUMY4, RAB27A, CEP68, NCKAP1L,
LGALS9, PHGDH, CD79A, ZMYM6, BCL2L13, FAU, SIK3, C3orf62, DNAH11, APH1A, SHOC2, AIMP1, ARPC4-TTLL3, SLC25A45, CEP162, AP4E1, DCAF1, NPTXR

Low expression (204):
ATP2A2, TWF1, TSEN34, DNAJC25, PSMC1, PXN-AS1, ARPC1A, FAM177A1, GMFB, ARHGAP12, COQ6, ELK1, SUOX, SLC38A6, PPP1R37, BRMS1L, KMT5A, DRC10, DMWD, PSMD12, PAIP1, ECE1, AKT1S1, SEC61B, FRS2,
TMTC3, DNAJB6, MON2, DMPK, EMC9, ENTPD5, AP2S1, KCTD10, SCAMP4, PRPF31, USP9X, RHEB, TMED2, ATP6V1D, SMUG1, CGRRF1, AKAP5, DYNC1H1, CCDC9, PRPF40B, PRDM4, CLPTM1, SNTB2, METTL9, DNAL1,
MVK, TPI1, ZNF395, ZNF444, AP5S1, NEDD8-MDP1, NEDD8, PXN, ZNF562, SIX5, FKRP, PSMA3, BRAP, UBE2M, FMNL3, FICD, NPFF, SLIRP, RNF10, AP3D1, ATAT1, UBC, KRT10, ZNF205-AS1, TM9SF1,
IRGQ, OTUD7B, TULP3, UBE3C, CDC25B, DNAJC25-GNG10, RALGAPA1, RAET1E-AS1, MMP24, CHRNE, RITA1, APPL2, DAG1, SLC26A11, WDR20, NECAP1, TMEM245, ACTR6, RPP38-DT, ARL1, UBE2S, CNPY2, EP400P1, ZFYVE21, MOK,
CRK, PBK, SUN1, ATXN2, ZNF212, BSCL2, RABAC1, GSK3A, ANXA2P2, PPP2R1A, USP15, MIR4750, CARD14, SUDS3, TRIP11, KRT10-AS1, IDI2-AS1, NDUFA9, COX14, RAB18, LOC100506014, ABCB9, MANBAL, BICRA, PSMD1,
CCDC175, MORF4L2, RAB21, NAA25, ISCU, ZNF584, CMAS, DDRGK1, PSMC6, DIABLO, CKS2, ALKBH1, MFN1, FKBP3, SLC37A3, ZNF446, SPPL3, LOC727896, INPP5J, TFG, CD320, RILPL1, STRN3, TJP1, KDELR2,
ISCA1, VWA5B2, DDX24, MORN2, ERH, WASL, PSMB5, EIF5AL1, DHRS4, JKAMP, XTBD1, STRN4, SELENOT, HIF1A-AS2, RPS26, LOC100128105, MIR22, MAP3K14-AS1, TIGD1, KLC1, EHD4, LOC100335030, FBXO21, ZNF576, GMPPB,
ARF6, PPME1, MIR3652, ZNF133, USP5, STAM, ADAT3, SNORD32A, MBNL2, NCKAP1, HIF1A, PDIA4, DOCK9, ZNF664-FAM101A, CLUHP3, RAD23B, SNORC, ZFAND5, SPRYD4, C20orf144, AFF4, TTC41P, SMG6, NDUFAF5, ETV2,
LIAT1, PDRG1, ERVK3-1, NSFL1C
